GO0003139 secondary heart field specification
Homo sapiens, miEAA, miRWalk GO mature

microRNAs (7):
hsa-let-7b-5p hsa-miR-26b-5p hsa-miR-223-3p hsa-miR-21-5p hsa-miR-92a-3p hsa-let-7d-5p hsa-let-7c-5p
